CTP synthase activity
Bos taurus, Gene Ontology annotations

Catalysis of the reaction: ATP + UTP + glutamine + H20= ADP + phosphate + CTP + glutamate.

Identifier: GO:0003883
Parent terms: is a ligase activity, forming carbon-nitrogen bonds
Aspect: molecular function
Evidence codes: IBA biological aspect of ancestor; IEA electronic annotation; ISS sequence or structural similarity

Genes annotated directly (2):
- CTPS1 (CTP synthase 1): enables, IEA
- CTPS2 (CTP synthase 2): enables, IEA; ISS; IBA
